Gene list: ubiquitin-like protein conjugating enzyme binding
Species: Homo sapiens
Database: Harmonizome dataset GO Molecular Function Annotations
Link: http://amigo.geneontology.org/amigo/term/GO:0044390
Set type: molecular function
Association: gene-molecular function associations from curated gene annotations
Measurement: association by literature curation

Genes (12):
- FOXL2 (forkhead box L2)
- GRIK2 (glutamate ionotropic receptor kainate type subunit 2)
- MARCHF6 (membrane associated ring-CH-type finger 6)
- PARK7 (Parkinsonism associated deglycase)
- PPARA (peroxisome proliferator activated receptor alpha)
- PRKN (parkin RBR E3 ubiquitin protein ligase)
- RASD2 (RASD family member 2)
- RNF180 (ring finger protein 180)
- SIAH2 (siah E3 ubiquitin protein ligase 2)
- TOLLIP (toll interacting protein)
- TRAF6 (TNF receptor associated factor 6)
- ZMYM2 (zinc finger MYM-type containing 2)
